Disease: Familial Alzheimer Disease (FAD)
Species: Homo sapiens
Database: DisGeNET, all sources
UMLS: C0276496
Class: Disease or Syndrome

Score 0.3 or more (100):
- TOMM40 (translocase of outer mitochondrial membrane 40)
- TREM2 (triggering receptor expressed on myeloid cells 2)
- ABCA7 (ATP binding cassette subfamily A member 7)
- APOE (apolipoprotein E)
- APP (amyloid beta precursor protein)
- PSEN1 (presenilin 1)
- PSEN2 (presenilin 2)
- MAPT (microtubule associated protein tau)
- SORL1 (sortilin related receptor 1)
- CASP3 (caspase 3)
- PRNP (prion protein (Kanno blood group))
- BACE1 (beta-secretase 1)
- A2M (alpha-2-macroglobulin)
- ADAM10 (ADAM metallopeptidase domain 10)
- BIN1 (bridging integrator 1)
- ACE (angiotensin I converting enzyme)
- DHCR24 (24-dehydrocholesterol reductase)
- ESR1 (estrogen receptor 1)
- GSK3B (glycogen synthase kinase 3 beta)
- HFE (homeostatic iron regulator)
- IDE (insulin degrading enzyme)
- IL1B (interleukin 1 beta)
- NCSTN (nicastrin)
- ACHE (acetylcholinesterase (Yt blood group))
- AMFR (autocrine motility factor receptor)
- APOC1 (apolipoprotein C1)
- ATP5F1A (ATP synthase F1 subunit alpha)
- BAX (BCL2 associated X, apoptosis regulator)
- BCHE (butyrylcholinesterase)
- BCL2 (BCL2 apoptosis regulator)
- BDNF (brain derived neurotrophic factor)
- CALM1 (calmodulin 1)
- CD33 (CD33 molecule)
- CHRNA7 (cholinergic receptor nicotinic alpha 7 subunit)
- CHRNB2 (cholinergic receptor nicotinic beta 2 subunit)
- CLU (clusterin)
- TPP1 (tripeptidyl peptidase 1)
- CR1 (complement C3b/C4b receptor 1 (Knops blood group))
- CRH (corticotropin releasing hormone)
- CST3 (cystatin C)
- CYP2D6 (cytochrome P450 family 2 subfamily D member 6 (gene/pseudogene))
- DPYSL2 (dihydropyrimidinase like 2)
- EIF2S1 (eukaryotic translation initiation factor 2 subunit alpha)
- ENO1 (enolase 1)
- EPHA1 (EPH receptor A1)
- F2 (coagulation factor II, thrombin)
- HLA-DRB5 (major histocompatibility complex, class II, DR beta 5)
- HMOX1 (heme oxygenase 1)
- IGF1 (insulin like growth factor 1)
- IGF1R (insulin like growth factor 1 receptor)
- IGF2 (insulin like growth factor 2)
- IGF2R (insulin like growth factor 2 receptor)
- INS (insulin)
- INPP5D (inositol polyphosphate-5-phosphatase D)
- INSR (insulin receptor)
- LEP (leptin)
- MAOB (monoamine oxidase B)
- MPO (myeloperoxidase)
- MTHFR (methylenetetrahydrofolate reductase)
- NOS3 (nitric oxide synthase 3)
- NPY (neuropeptide Y)
- PLAU (plasminogen activator, urokinase)
- PLCG2 (phospholipase C gamma 2)
- PPARG (peroxisome proliferator activated receptor gamma)
- RELN (reelin)
- PYY (peptide YY)
- NECTIN2 (nectin cell adhesion molecule 2)
- SLC2A4 (solute carrier family 2 member 4)
- SOD2 (superoxide dismutase 2)
- TF (transferrin)
- TFAM (transcription factor A, mitochondrial)
- TNF (tumor necrosis factor)
- TPI1 (triosephosphate isomerase 1)
- VEGFA (vascular endothelial growth factor A)
- VSNL1 (visinin like 1)
- SLC30A4 (solute carrier family 30 member 4)
- PICALM (phosphatidylinositol binding clathrin assembly protein)
- ADAMTS1 (ADAM metallopeptidase with thrombospondin type 1 motif 1)
- PGRMC1 (progesterone receptor membrane component 1)
- CYP46A1 (cytochrome P450 family 46 subfamily A member 1)
- ARC (activity regulated cytoskeleton associated protein)
- CD2AP (CD2 associated protein)
- GAPDHS (glyceraldehyde-3-phosphate dehydrogenase, spermatogenic)
- PCDH11X (protocadherin 11 X-linked)
- ABI3 (ABI family member 3)
- MS4A4A (membrane spanning 4-domains A4A)
- WWOX (WW domain containing oxidoreductase)
- SLC30A6 (solute carrier family 30 member 6)
- CASS4 (Cas scaffold protein family member 4)
- IQCK (IQ motif containing K)
- MIR100 (microRNA 100)
- MIR146A (microRNA 146a)
- MIR296 (microRNA 296)
- MIR375 (microRNA 375)
- MIR505 (microRNA 505)
- MIR766 (microRNA 766)
- MIR708 (microRNA 708)
- SNAR-I (small NF90 (ILF3) associated RNA I)
- MIR3622B (microRNA 3622b)
- MIR4467 (microRNA 4467)

Score 0.1 to 0.3 (2):
BRCA2, FANCD2

Score below 0.1, mostly text-mined (158):
CTNNB1 TFF1 TAS2R64P SNCA SUCLA2 CTSD RNR2 ITPR1 ITPR2 ITPR3 NEFL SOD1 PSENEN FLAD1 TAS2R62P SERPINA3 APLP1 CCND1 CASP6 CREB1 DOCK3 FOS NGF NOTCH1 OGDH
PIK3CA PIK3CB PIK3CD PIK3CG TP53 CDK5R1 EIF2AK3 ALG3 UBQLN1 ACTB AKT1 AKT2 ANXA1 APBB1 STS BRCA1 C5AR1 DDR1 CAMK4 CAT CNR2 MAP3K8 CREBBP CRMP1 CSF2
CTSB CTSG DDIT3 DLG4 DLX4 ENO2 ERBB4 PTK2B FCN2 FGF2 ACKR1 G6PD GCHFR GFAP GRIN2A GRIN2B HPRT1 HSP90AA1 IDUA IL1A IL6 IL12A KNG1 LAMC2 LGALS3
MEF2A MEOX2 CD99 MME MNAT1 MT-CO2 MTHFD1 MMUT NCAM1 NFIA NFIB NFIC NFIX NOTCH3 NRGN PEBP1 SERPINB5 PKD1 PPARA MED1 PPBP PRKCA PRKCB MAPK3 MAPK8
PTGS2 PTS PYCR1 RAP1A RPS21 RPS27 RRAS CCL2 SPRR2A SULT1E1 STIM1 TERC TERT TG TGFB1 TIE1 TSPAN6 TPT1 TTC3 TTK UBE2I SUMO1 UTRN VIM LRP8
RAB7A DENR SYNJ1 RAB9A NRXN3 ITM2B SDC3 DNM1L PTGES3 EHMT2 TMED10 DAPK2 RABGEF1 PYCARD KCNIP3 TERF2IP TRPM7 ADI1 SPPL2B EHMT1 MAP1LC3B PRRT2 CDCA5 ESCO1 C9orf72
MPEG1 TMED10P1 MIR137 MIR34A DNLZ UPK3B MTCO2P12 H3P17
